cornification
Rattus norvegicus, Gene Ontology annotations

A type of programmed cell death that occurs in the epidermis, morphologically and biochemically distinct from apoptosis. It leads to the formation of corneocytes, i.e. dead keratinocytes containing an amalgam of specific proteins (e.g., keratin, loricrin, SPR and involucrin) and lipids (e.g., fatty acids and ceramides), which are necessary for the function of the cornified skin layer (mechanical resistance, elasticity, water repellence and structural stability).

Identifier: GO:0070268
Parent terms: is a programmed cell death; part of keratinization
Aspect: biological process
Evidence codes: ISO sequence orthology

Genes annotated directly (3):
- Tmem79 (transmembrane protein 79): acts upstream of or within, ISO
- Cyp26b1 (cytochrome P450, family 26, subfamily b, polypeptide 1): acts upstream of or within, ISO
- Casp14 (caspase 14): acts upstream of or within, ISO

Genes annotated directly: involved in, ISO (8):
Cers3, Flg, Krt1, Krt10, Krt2, Sprr1a, Sprr2a2, Tgm1
